response to lipopolysaccharide
Rattus norvegicus, Gene Ontology annotations

Any process that results in a change in state or activity of an organism (in terms of movement, secretion, enzyme production, gene expression, etc.) as a result of a lipopolysaccharide stimulus; lipopolysaccharide is a major component of the cell wall of gram-negative bacteria.

Identifier: GO:0032496
Synonyms: response to LPS
Parent terms: is a response to molecule of bacterial origin; is a response to lipid; is a response to oxygen-containing compound
Child terms with annotated genes: detection of lipopolysaccharide (6); cellular response to lipopolysaccharide (319)
Aspect: biological process
Evidence codes: IBA biological aspect of ancestor; IDA direct assay; IEA electronic annotation; IEP expression pattern; IMP mutant phenotype; ISO sequence orthology; ISS sequence or structural similarity

Genes annotated directly (197):
- Palm3: involved in, IBA; ISO
- Muc2: involved in, IEP PMID:17417665
- Mmp9: involved in, IEP PMID:17452115
- Ly96: acts upstream of or within, ISO | involved in, ISO
- Cldn1: involved in, IEP PMID:22092031
- Ccr5: involved in, IEP PMID:19104678
- Lta: involved in, IEP PMID:12849708
- Ass1: involved in, IEP PMID:12589771
- Stat5b: involved in, IDA PMID:17327369
- Adm: involved in, IMP PMID:16378176
- Foxp3: involved in, IEP PMID:19998507
- Cbr1l1: involved in, IEP PMID:12399253
- Tlr2: involved in, IEP PMID:11028557
- Dnmt1: involved in, IEP PMID:23271618
- Tfap2a: involved in, IDA PMID:11688998
- Sod2: involved in, IEP PMID:17804075
- Cxcl2: involved in, IEP PMID:17496165
- Serpina1: involved in, IEP PMID:1466268
- Il18bp: involved in, IEP PMID:12788303
- Pon1: involved in, IEP PMID:29174038
- Ace: involved in, IMP PMID:19114890
- Ptgs2: involved in, IMP PMID:17766482
- Sftpb: involved in, IEP PMID:11000512; IEP PMID:27338059
- Lcn2: involved in, IEP PMID:26004810
- Nos1: involved in, IEP PMID:20724006; IBA; IEA
- Eif2ak2: involved in, IMP PMID:15630703
- Aqp2: involved in, IEP PMID:18824919
- Xdh: involved in, IEP PMID:24378112
- Ednra: involved in, IMP PMID:20397012
- Tfpi: involved in, IEP PMID:9426395
- S100a9: involved in, IEP PMID:17207109
- Tjp1: involved in, IEP PMID:17515855
- Cd14: involved in, IEP PMID:16631199
- Cd86: involved in, IEP PMID:17935670
- Dio2: involved in, IEP PMID:16095572
- Cxcl1: involved in, IEP PMID:19390478
- Ren: involved in, IEP PMID:22342485
- Ggt1: involved in, IEP PMID:19699728
- Mefv: involved in, IEP PMID:16574623
- Ednrb: involved in, IMP PMID:20888431
- Gnrh1: involved in, IEP PMID:9075691
- Hspd1: involved in, IEP PMID:8569188
- Pomc: involved in, IEP PMID:18374921
- Hpgd: involved in, IEP PMID:12399253
- Atp2a2: involved in, IEP PMID:25712896
- Ltc4s: involved in, IEP PMID:15619010
- Csf1r: involved in, IEP PMID:24882100
- C5ar1: involved in, IEP PMID:15322206
- Mpo: involved in, IEP PMID:15788232
- Tac1: involved in, IEP PMID:18337316
- Jun: involved in, IEP PMID:11389931
- Vcam1: involved in, IEP PMID:22433071
- Ugt2b1: involved in, IEP PMID:19356101
- Nat2: involved in, IEP PMID:12071337
- Nfkb2: involved in, IEP PMID:12770614
- Gja1 (gap junction protein, alpha 1): involved in, IEP PMID:10909894
- Nr1h4: involved in, IEP PMID:12492453; IEA
- Dcn (decorin): involved in, IEP PMID:18471238
- Slco1b2: involved in, IEP PMID:18310902
- Cnp: involved in, IEP PMID:17000237
- Mgst2: involved in, IEP PMID:18461660
- Casp8: involved in, IEP PMID:18289516
- F3: involved in, IEP PMID:16113797
- F2r (coagulation factor II (thrombin) receptor): acts upstream of or within, ISO | involved in, ISS
- Casp9: involved in, IEP PMID:18289516
- Cfb: involved in, IEP PMID:18023983
- Aldh2 (aldehyde dehydrogenase 2 family member): involved in, IEP PMID:11578593
- Hdac1: involved in, IEP PMID:23271618; IEP PMID:24595367
- Pck2: involved in, IEP PMID:19268478
- Il1a: involved in, IEP PMID:19524137
- Thpol1 (thrombopoietin like 1): involved in, IEP PMID:11776309
- C2: involved in, IEP PMID:18023983
- Comt: involved in, IEP PMID:17573159
- Serpina3n: involved in, IEP PMID:12127095
- Aldoa: involved in, IEP PMID:16930621
- Selp: involved in, IEP PMID:7520013
- Maob: involved in, IEP PMID:19779138
- Peli1: acts upstream of or within, ISO | involved in, ISO
- Epha3: involved in, IEP PMID:15671251
- Bdkrb1: acts upstream of or within, ISO | involved in, IEP PMID:19561153
- S100a8: involved in, IEP PMID:17207109; IBA
- Fos (Fos proto-oncogene, AP-1 transcription factor subunit): involved in, IEP PMID:11389931
- Arg1 (arginase 1): involved in, IEP PMID:10652239; IEP PMID:9686345
- Abcc2: involved in, IEP PMID:28842383
- Il6r: involved in, IEP PMID:7814800
- Prl (prolactin): involved in, IEP PMID:17706967
- Oprm1: involved in, IEP PMID:17553897
- Entpd1: involved in, IEP PMID:11383876
- Ptafr (platelet-activating factor receptor): acts upstream of or within, ISO | involved in, IEP PMID:9065783
- Nos3: involved in, IEP PMID:18031380; IBA; IEA
- Loxl1: involved in, IEP PMID:19218354
- Ugt1a1: involved in, IEP PMID:19356101
- Cyp1a2: involved in, IEP PMID:18314883
- Penk: involved in, IEP PMID:8784263
- Ncf2: involved in, IDA PMID:17448908
- Rps6kb1: involved in, IEP PMID:15389631
- Abcg2: involved in, IEP PMID:18505788
- Serpine1: involved in, IEP PMID:9569197
- Il1rn: involved in, IEP PMID:17138728; IEP PMID:23055766
- Il10ra: involved in, IEP PMID:12010759
- Slc22a4: involved in, IEP PMID:30011391
- Faslg: involved in, IEP PMID:17899301
- Vldlr: involved in, IEP PMID:16376325
- Nr4a1 (nuclear receptor subfamily 4, group A, member 1): involved in, IEP PMID:8821744
- Thbd (thrombomodulin): involved in, IEP PMID:12611420
- Muc5ac: involved in, IEP PMID:19064121
- Pde5a: involved in, IEP PMID:17141339
- Sparc: involved in, IEP PMID:10703670
- Casp3: involved in, IEP PMID:18289516
- Ugt1a6a: involved in, IEP PMID:19356101
- Cnr2: involved in, IMP PMID:18483180
- Il10: involved in, IEP PMID:18791499; IEP PMID:19390478
- Cxcl3: involved in, IEP PMID:15045510; IEP PMID:17496165
- Wdr35: involved in, IEP PMID:24803807
- Alad: involved in, IEP PMID:19344711
- Casp1: acts upstream of or within, ISO | involved in, IMP PMID:17384935; IEA
- Gjb2: involved in, IEP PMID:10909894
- Socs3: involved in, IEP PMID:18424750
- Csf2rb: involved in, IEP PMID:7643220
- Notch1: involved in, IEP PMID:18449946
- Abcc5: involved in, IEP PMID:15134348
- Atp4b: involved in, IEP PMID:15024311
- Kmo: involved in, IEP PMID:18584961
- Abcc3: involved in, IEP PMID:18505788
- Ccl2: involved in, IEP PMID:19111613
- Csf1 (colony stimulating factor 1): involved in, IEP PMID:24882100
- Abcb1a: involved in, IEP PMID:28842383
- Asl (argininosuccinate lyase): involved in, IEP PMID:10652239; IEP PMID:8576237
- Sftpc: involved in, IEP PMID:11000512
- Nkx2-1: involved in, IDA PMID:16627577
- Ugt2b15: involved in, IEP PMID:19356101
- Icam1: involved in, IEP PMID:20871155
- Fgfr2: involved in, IEP PMID:19524256
- Btk: involved in, IMP PMID:28352114
- Pros1: involved in, IEP PMID:16879219
- Apob: involved in, IEP PMID:16719989
- Timp4: involved in, IEP PMID:16880766
- Cnr1: involved in, IMP PMID:19295473; IMP PMID:19681872
- Il13: involved in, IEP PMID:16522370
- Lbp: acts upstream of or within, ISO | involved in, ISO
- Abcb1b (ATP-binding cassette, sub-family B member 1B): involved in, IEP PMID:17285300
- Nppb: involved in, IEP PMID:22224641
- Irak1: acts upstream of or within, ISO | involved in, IEA; ISO
- Igf1: involved in, IEP PMID:19180987
- Tnfrsf1b: involved in, IEP PMID:21195213
- Th: involved in, IEP PMID:21239462
- Gng12: involved in, IEP PMID:19568691
- Tg: involved in, IEP PMID:16627577
- Ngf (nerve growth factor): involved in, IEP PMID:19012240
- Socs1: involved in, IEP PMID:18424750
- Scgb1a1: involved in, IEP PMID:18420837
- Tnfrsf1a: involved in, IEP PMID:15509749; IEA
- Pla2g4a (phospholipase A2 group 4A): involved in, IEP PMID:17093905
- Cyp1a1: involved in, IEP PMID:18308837
- Fmo1: involved in, IEP PMID:19779138
- Jund: involved in, IEP PMID:11389931
- Cbr1: involved in, IEP PMID:12399253
- Igfbp3 (insulin-like growth factor binding protein 3): involved in, IEP PMID:15930173
- Mmp3: involved in, IEP PMID:19345799
- Nrf1: involved in, IEP PMID:18062988
- Edn1: involved in, IEP PMID:16360659
- Bcl2l1: involved in, IEP PMID:18838949
- Ngfr: involved in, IEP PMID:21084570
- Ptges: involved in, IEP PMID:18383341
- Adipor2: involved in, IEP PMID:23838384
- Gjb6: involved in, IEP PMID:23023213
- Gfer: involved in, IEP PMID:23073658
- Mif: involved in, IEP PMID:14980085
- Epo: involved in, IEP PMID:9321887
- Nos2: involved in, IEP PMID:9686345; IBA; ISO
- Akap12: involved in, IEP PMID:23912647
- Pcsk1 (proprotein convertase subtilisin/kexin type 1): involved in, IEP PMID:10630414
- Tlr4: acts upstream of or within, ISO | involved in, IDA PMID:16973131; IEP PMID:17167854; ISO
- Alpl: involved in, IEP PMID:11810315
- Il6: involved in, IEP PMID:10235303; IEP PMID:19410080
- Ikbkb: involved in, IEP PMID:17594812
- Cbr1l2: involved in, IEP PMID:12399253
- Hnf4a: involved in, IEP PMID:11679969
- Abcc8: involved in, IEP PMID:17285300
- Cps1: involved in, IEP PMID:17539997; IEA; ISO
- Hmgb1: involved in, IEP PMID:19959191; IEA
- Pck1: involved in, IEP PMID:19268478
- Cxcl10: involved in, IEP PMID:9288136
- Cckar: involved in, IEP PMID:17622698
- Il1b: acts upstream of or within, ISO | involved in, IEP PMID:17201737; ISO
- Tnf: involved in, IEP PMID:11096136; IMP (occurs in astrocyte; occurs in microglial cell) PMID:25158758; ISO
- Fgf10: involved in, IEP PMID:19524256
- Cyp2c7 (cytochrome P450, family 2, subfamily c, polypeptide 7): involved in, IEP PMID:8435092
- Rela: involved in, IEP PMID:17915214
- Orm1 (orosomucoid 1): involved in, IEP PMID:11350548
- Fas: involved in, IEP PMID:17899301
- Mgst1: involved in, IDA PMID:18634816
- Hdac2: involved in, IEP PMID:24595367
- Pawr: involved in, IEP PMID:17136598
- Sftpa1: involved in, IEP PMID:11000512
- Ccl5: involved in, IEP PMID:19104678
- Hp (haptoglobin): involved in, IEP PMID:16968543

Genes annotated directly: involved in, IEA (9):
AABR07035218.1, Hmgb1l1, Hmgb1l2, Hmgb1l3, Hmgb1l5, LOC108350839, LOC134478941, LOC134483981, LOC134485624

Genes annotated directly: acts upstream of or within, ISO (60):
Spon2 Tbxa2r Stat1 Litaf Gstcd Slc11a1 Irf3 Nfkbia Ptger2 Mapk3 Ctsg Mapk1 Bcr Prdx3 Akirin2 Acod1 Nod2 Selenof Ticam1 Ptgir Gpx4 Fosl2 Cxcl6 Selenow Ptger1
P2rx7 Rpl13a Wdr83 Myd88 Il12rb2 Tcf3 C1qtnf4 Ido1 Dusp10 Wfdc21 Cd96 Lcn10 Naglu Col6a1 Abr Stat4 Prdx2 Havcr1 Lias Ptgfr Gpx1 Mapk14 Plcg2 Ptger3 Umod
Kcnj8 Ikbip Elane Letmd1 Nlrc3 Acp5 Adh5 Hsf1 Blvra Ptger4

Genes annotated directly: involved in, ISS; IEA; ISO (4):
Fbxo3 Fer Mapkapk3 Noct

Genes annotated directly: involved in, IEA; ISO (19):
Irak3, S100a14, Reg3g, Trim6, Cd6, Tab2, Smad6, Trib1, Snca, E2f1, Tnfrsf11a, Cebpb, Nfkbiz, Ccr7, Erbin, Foxp1, Mapkapk2, Bcl10, Srr

Genes annotated directly: involved in, ISO (17):
- Adam17 (ADAM metallopeptidase domain 17)
- Bin1 (bridging integrator 1)
- Cyp27b1 (cytochrome P450, family 27, subfamily b, polypeptide 1)
- Extl3 (exostosin-like glycosyltransferase 3)
- Gch1 (GTP cyclohydrolase 1)
- Hnrnpa0 (heterogeneous nuclear ribonucleoprotein A0)
- Ifnar1 (interferon alpha and beta receptor subunit 1)
- Il12a (interleukin 12A)
- Il23r (interleukin 23 receptor)
- Lgals5 (galectin 5)
- Nqo1 (NAD(P)H quinone dehydrogenase 1)
- Ptpn22 (protein tyrosine phosphatase, non-receptor type 22)
- Rac1 (Rac family small GTPase 1)
- Rps6ka3 (ribosomal protein S6 kinase A3)
- Slpi (secretory leukocyte peptidase inhibitor)
- Tirap (TIR domain containing adaptor protein)
- Xiap (X-linked inhibitor of apoptosis)

Genes annotated directly: involved in, ISS; ISO (5):
- Cited1 (Cbp/p300 interacting transactivator with ED-rich tail 1)
- Hmgb2 (high mobility group box 2)
- Hmgb2l1 (high mobility group box 2-like 1)
- Hmgb2l2 (high mobility group box 2 like 2)
- Otud5 (OTU deubiquitinase 5)

Shown not to apply (2):
- Trpv4 (transient receptor potential cation channel, subfamily V, member 4): involved in, ISO
- Gch1 : involved in, ISO

Further genes annotated to more specific terms (246):
Fn1, Plau, Ctr9, Scarb1, Pde4d, Mir142, Pf4, Jak2, Mir187, Mrc1, Mir29a, Epas1, Il1f10, Gata1, Efnb2, Mir26b, Cdc73, Mir128-1, Havcr2, Ccl20, Pdcd4, Mir139, Git1, Abl1, Gbp2,
Xbp1, Trem1, Ifnb1, Mir224, Bysl, Mir29b2, Vwf, Cdk19, Plscr3, Cr2, Cx3cr1, Mir431, Irak4, Csf2, Mir10a, Hnrnpm, Nr2c2, Axl, Selenos, Mir30d, Mir345, Fcgr2b, Sbno2, Defa3, Trem2,
Mmp8, Mir181c, Mef2c, Aif1, Ppm1e, Plscr1, Shpk, Bpi, Mir29b-3, Mir200c, Mir210, Mir155, Mir26a1, Mtdh, Mir433, Pycard, Hadhb, Mir383, Ghsr, Slc12a2, Akt1, Cd68, Mir184, Grk6, Mir181a2,
Mir30c2, Cd36, Mir107, Cd36l1, Mir500, Cd80, Mir30b, Gbp5, Gbp1, Akap8, Gfi1, Ankrd1, Star, Malt1, Mir7-2, Cxcl16, Mir146a, Aicda, Il18, Map2k3, Mir182, Mir598, Mir425, Vim, Cd180,
Mir24-1, Gstp1, Ppargc1a, Cebpe, Entpd2, Il36a, Smr3b, Cfh, LOC134486712, Camp, Mir7-1, Mir16-2, Traf6, Mir494, Nucleolin, Fubp1, Cyp17a1, Trim41, Mir128-2, Fgfr1, Sgms1, Cdk4, Cxcl9, Mir202, Irak2,
Wnt5a, Mir217, Map2k7, Tnfaip3, Mir98, Mir293, Mapk9, Hsp90aa1, Zc3h12a, Fcgr3a, Casp7, Fcar, Pxn, Tnip2, Oprk1, Ripk2, Esr2, Adam9, Tnip3, Nr1d1, Mir194-1, Plscr2, Mir125a, Mir23b, Pde2a,
Paf1, Mir21, Nfkbib, Gbp4, Mir199a2, Pde4b, Cd300lb, Casp4, Tlr1, Mir223, Mir146b, Il12b, Nr1h3, Il24, Nlrp3, Rara, Hdac5, Mir30c1, Mir181a-1, Ticam2, Irf8, Plaa, Csf3, Tlr6, Mir140,
Mmp1, Cpeb1, Mir181b2, Il36g, Ephb2, Mir7b, Cxcl13, Park7, Prkce, Hamp, Spi1, Tspo, Mir409, Mir499a, Ogt, P2ry2, Mir381, Gsk3a, Mir147, Mir27a, Mir181b1, Lyn, Capn2, Gsk3b, Mirlet7g,
Cactin, Plscr4, Ppard, Mir193a, Hmgcs2, Abca1, Mir205, Cyp11a1, Slc7a5, Cmpk2, Prpf8, Mir29b1, Nuggc, Tlr9, Cd40, Src, Adamts13, Mir342, Tlr5, Klrk1, Nfkb1, Mir150, Mir484, Tnfsf4, Mir24-2,
Arid5a, Chmp5, Mir323, Pabpn1, Ldoc1, Rhoa, Dab2ip, Cd200, Irgm, Hif1a, Tifab, Zfp36, Nfkbil1, Stap1, Mapk8, B2m, Ifng, Arg2, Il36rn, Epsti1, Mir194-2
